# epithelium of pelvic urethra of female

Organism: Mus musculus
Source: Alliance of Genome Resources curated wild-type expression
Aspect: anatomical structure

The epithelium of pelvic urethra of female (TS:23-TS:28) is the innermost layer of the pelvic urethra, a stratified epithelium lining the lumen. It is subdivided into dorsal and ventral. It is also subdivided into three epithelial cell layers; superficial, intermediate and basal cell layer of dorsal/ventral pelvic urethra.  At TS:23, the epithelium of dorsal pelvic urethra of female is also comprised of urogenital sinus ridge of female and rest of dorsal epithelium of pelvic urethra of female. The urogenital sinus ridge becomes the sinovaginal bulb in females from TS:24. Cytokeratin 14 and Cadherin 1 are markers of all layers of the epithelium.

Genes expressed here (200):
- Kcnk1: (TS23, RNA in situ)
- Mcrs1: (TS23, RNA in situ)
- Mafg: (TS23, RNA in situ)
- Plxna3: (TS23, RNA in situ)
- Wnt16: (TS25, RNA in situ); (TS25, RNA in situ) PMID:21936019
- Maff: (TS23, RNA in situ)
- Nfib: (TS23, RNA in situ)
- Hs6st1: (TS25, RNA in situ) PMID:23074159
- Rnf187: (TS25, RNA in situ); (TS23, RNA in situ)
- Baz2a: (TS23, RNA in situ); (TS25, RNA in situ)
- Qrich1: (TS23, RNA in situ)
- Meis1: (TS23, RNA in situ)
- Mpzl2: (TS23, RNA in situ)
- Lpxn (leupaxin): (TS23, RNA in situ)
- Gata2: (TS25, RNA in situ); (TS25, RNA in situ) PMID:21905163
- Chd2: (TS28, RNA in situ) PMID:23920106; (TS25, RNA in situ) PMID:23920106
- Tfdp1: (TS23, RNA in situ)
- E2f6: (TS23, RNA in situ)
- Cux2: (TS23, RNA in situ)
- Zfp532: (TS23, RNA in situ)
- Dcun1d3 (defective in cullin neddylation 1 domain containing 3): (TS23, RNA in situ)
- Hic2: (TS23, RNA in situ)
- Lsr: (TS23, RNA in situ)
- Irf6: (TS23, RNA in situ)
- Irf5 (interferon regulatory factor 5): (TS23, RNA in situ)
- Kit: (TS25, RNA in situ)
- Ahr: (TS23, RNA in situ)
- Eea1: (TS23, RNA in situ)
- Pou2af1: (TS23, RNA in situ)
- Nr3c1: (TS23, RNA in situ)
- Elf3: (TS23, RNA in situ)
- Six4 (sine oculis-related homeobox 4): (TS23, RNA in situ)
- Ldb3: (TS23, RNA in situ)
- Trim8: (TS23, RNA in situ)
- Cic: (TS23, RNA in situ)
- Itga6: (TS25, RNA in situ)
- Axin2: (TS25, RNA in situ); (TS23, RNA in situ)
- Msh2: (TS25, RNA in situ) PMID:23920106; (TS28, RNA in situ) PMID:23920106
- Hoxd13 (homeobox D13): (TS23, RNA in situ)
- Lrp5 (low density lipoprotein receptor-related protein 5): (TS25, RNA in situ)
- Rspo1: (TS25, RNA in situ)
- Tcf4: (TS23, RNA in situ)
- Gata3: (TS23, RNA in situ)
- Zbtb22: (TS23, RNA in situ)
- 4930555K19Rik: (TS23, RNA in situ)
- Dnmt3a: (TS26, RNA in situ); (TS23, RNA in situ); 6 more
- Snai2: (TS25, RNA in situ)
- Mxd1: (TS23, RNA in situ)
- Brd3: (TS23, RNA in situ)
- Krt14: (TS25, RNA in situ); (TS25, RT-PCR) PMID:23087175
- Hoxc9: (TS23, RNA in situ)
- Sox2: (TS23, RNA in situ)
- Ehf: (TS23, RNA in situ)
- Fzd7: (TS25, RNA in situ)
- Gmeb1: (TS23, RNA in situ)
- Anxa8: (TS23, RNA in situ)
- Krt13: (TS28, immunohistochemistry) PMID:25968320
- Isl1: (TS23, RNA in situ)
- Ndrg3: (TS23, RNA in situ)
- Wnt6: (TS25, RNA in situ); (TS25, RNA in situ) PMID:21936019
- Trim2: (TS23, RNA in situ)
- Ctnnb1: (TS25, immunohistochemistry) PMID:21936019
- Wnt3a (WNT family member 3A): (TS25, RNA in situ)
- Wnt10a: (TS25, RNA in situ)
- Sqstm1: (TS23, RNA in situ)
- Afdn (afadin, adherens junction formation factor): (TS23, RNA in situ)
- Cd24a (CD24a antigen): (TS25, RNA in situ)
- Bambi: (TS23, RNA in situ)
- Zcchc14: (TS23, RNA in situ)
- Ror2: (TS25, RNA in situ)
- Efnb2 (ephrin B2): (TS25, RNA in situ)
- Amhr2: (TS25, RNA in situ); (TS25, RNA in situ) PMID:21905163
- Epas1 (endothelial PAS domain protein 1): (TS23, RNA in situ)
- Acta2: (TS25, RT-PCR) PMID:23087175
- Phox2a: (TS23, RNA in situ)
- Ncoa2: (TS23, RNA in situ)
- Sox10: (TS23, RNA in situ)
- Rorc: (TS23, RNA in situ)
- Kdm1a: (TS27, RNA in situ); (TS28, RNA in situ); 4 more
- Ttr: (TS23, RNA in situ)
- Zmynd8 (zinc finger, MYND-type containing 8): (TS23, RNA in situ)
- Tfap2a: (TS27, RNA in situ)
- Jag1: (TS25, RNA in situ)
- Nfe2l1: (TS23, RNA in situ)
- Hmbox1: (TS23, RNA in situ)
- Hmgb1: (TS23, RNA in situ)
- Ikzf1 (IKAROS family zinc finger 1): (TS23, RNA in situ)
- Tet3: (TS28, RNA in situ) PMID:23920106; (TS25, RNA in situ) PMID:23920106
- Brd9: (TS23, RNA in situ)
- Pou3f1 (POU domain, class 3, transcription factor 1): (TS23, RNA in situ)
- Ptk2: (TS25, RNA in situ)
- Bop1: (TS23, RNA in situ)
- Phf14 (PHD finger protein 14): (TS23, RNA in situ)
- Dpf3: (TS23, RNA in situ)
- Foxl1: (TS23, RNA in situ)
- Trim47: (TS23, RNA in situ)
- Pelo: (TS25, RNA in situ)
- Prickle3: (TS23, RNA in situ)
- Trp63: (TS28, immunohistochemistry) PMID:25968320
- Ilf3: (TS25, RNA in situ)
- Ets2: (TS23, RNA in situ)
- Hivep1 (human immunodeficiency virus type I enhancer binding protein 1): (TS23, RNA in situ)
- Apobec3: (TS28, RNA in situ) PMID:23920106; (TS25, RNA in situ) PMID:23920106
- Nfia: (TS23, RNA in situ)
- Mbd2: (TS28, RNA in situ) PMID:23920106; (TS23, RNA in situ); 4 more
- Bspry: (TS23, RNA in situ)
- Itga3: (TS25, RNA in situ)
- Zmiz2: (TS23, RNA in situ)
- Wif1: (TS25, RT-PCR) PMID:23087175; (TS26, knock-in reporter) PMID:23087175; 1 more
- Wnt10b: (TS25, RNA in situ)
- Mbd4: (TS25, RNA in situ) PMID:23920106
- Ung (uracil DNA glycosylase): (TS28, RNA in situ) PMID:23920106; (TS25, RNA in situ) PMID:23920106
- Mlh1: (TS28, RNA in situ) PMID:23920106; (TS25, RNA in situ) PMID:23920106
- Srebf2: (TS23, RNA in situ)
- Lhx6: (TS23, RNA in situ)
- Wnt2b: (TS25, RNA in situ)
- Sema3c: (TS25, RNA in situ)
- Smug1: (TS28, RNA in situ) PMID:23920106; (TS25, RNA in situ) PMID:23920106
- Mif: (TS25, RNA in situ)
- Tox: (TS23, RNA in situ)
- Btf3: (TS23, RNA in situ)
- Pax3 (paired box 3): (TS23, RNA in situ)
- Zfp467: (TS23, RNA in situ)
- Hmgxb3: (TS23, RNA in situ)
- Zfp639: (TS23, RNA in situ)
- Apobec2: (TS28, RNA in situ) PMID:23920106; (TS25, RNA in situ) PMID:23920106
- Cdh1: (TS25, immunohistochemistry) PMID:21905163; (TS25, immunohistochemistry) PMID:21936019; 4 more
- Krt7: (TS25, RNA in situ)
- Hmgb2: (TS23, RNA in situ)
- Pou6f1: (TS23, RNA in situ)
- Wnt7b: (TS25, RNA in situ) PMID:21936019
- Sf1: (TS23, RNA in situ)
- Ablim1: (TS23, RNA in situ)
- Akap19: (TS27, RNA in situ)
- Mybl2: (TS23, RNA in situ)
- Tjp2: (TS23, RNA in situ)
- Ring1: (TS23, RNA in situ)
- Atf2: (TS23, RNA in situ)
- Nr2c1: (TS23, RNA in situ)
- Cd44: (TS27, RNA in situ); (TS25, RNA in situ)
- Rac1: (TS25, RNA in situ)
- Sprr1a: (TS25, RNA in situ)
- Krt20: (TS25, RNA in situ)
- Trim9: (TS23, RNA in situ) PMID:22988430
- Usf2: (TS23, RNA in situ)
- Rtn4: (TS23, RNA in situ)
- Grhl2: (TS25, RNA in situ)
- Pms2: (TS28, RNA in situ) PMID:23920106; (TS25, RNA in situ) PMID:23920106
- Kif1b: (TS23, RNA in situ)
- Sulf1: (TS25, RNA in situ) PMID:23074159
- Eaf2: (TS25, RNA in situ)
- Dnmt3b: (TS25, RNA in situ); (TS25, RNA in situ) PMID:23920106; 2 more
- Onecut1: (TS23, RNA in situ)
- Zfp326: (TS23, RNA in situ)
- Kmt2c (lysine (K)-specific methyltransferase 2C): (TS23, RNA in situ)
- Cops3: (TS23, RNA in situ)
- Apobec1: (TS28, RNA in situ) PMID:23920106
- Tet1: (TS28, RNA in situ) PMID:23920106; (TS25, RNA in situ) PMID:23920106
- Nfatc2: (TS23, RNA in situ)
- Upk1b: (TS25, RNA in situ)
- Stat3: (TS23, RNA in situ)
- Gata6: (TS23, RNA in situ)
- Esrrg: (TS25, RNA in situ); (TS23, RNA in situ)
- Zbtb1 (zinc finger and BTB domain containing 1): (TS23, RNA in situ)
- Rnf14: (TS23, RNA in situ)
- Smarca4: (TS23, RNA in situ)
- Wnt5a: (TS25, RNA in situ)
- Upk3a: (TS25, RNA in situ)
- Trim16: (TS23, RNA in situ)
- Phip (pleckstrin homology domain interacting protein): (TS23, RNA in situ)
- Zfr: (TS23, RNA in situ)
- Usf1: (TS23, RNA in situ)
- Dido1: (TS23, RNA in situ)
- Dpf1: (TS23, RNA in situ)
- Srd5a2: (TS25, RNA in situ)
- Hoxa13 (homeobox A13): (TS23, RNA in situ)
- Eif4h: (TS23, RNA in situ)
- Atp1b1: (TS23, RNA in situ)
- Cers5: (TS23, RNA in situ)
- Dnmt1: (TS25, RNA in situ); (TS25, RNA in situ) PMID:23920106; 6 more
- Skp1: (TS23, RNA in situ)
- Rgs5: (TS25, RNA in situ)
- Zfp64: (TS23, RNA in situ)
- Atf4: (TS23, RNA in situ)
- Fgf9: (TS25, RNA in situ)
- Tomm6: (TS23, RNA in situ)
- Cebpa: (TS23, RNA in situ)
- Snai3: (TS25, RNA in situ)
- Bfar: (TS23, RNA in situ)
- Aicda: (TS28, RNA in situ) PMID:23920106; (TS25, RNA in situ) PMID:23920106
- Plxna2: (TS23, RNA in situ)
- Myt1l: (TS23, RNA in situ)
- Wdr77: (TS25, RNA in situ)
- Tdg: (TS25, RNA in situ) PMID:23920106; (TS28, RNA in situ) PMID:23920106
- Bmi1: (TS25, RNA in situ)
- Mef2d: (TS23, RNA in situ)
- Zfp445: (TS23, RNA in situ)
- Wnt4: (TS25, RNA in situ) PMID:21936019; (TS25, RNA in situ)
- Kremen1 (kringle containing transmembrane protein 1): (TS25, RNA in situ)
- Tet2: (TS25, RNA in situ) PMID:23920106; (TS28, RNA in situ) PMID:23920106

Further genes annotated to more specific terms (3):
Lef1 Lrp6 Tmprss2

Identifier: EMAPA:28759
Parent terms: is a female lower urogenital tract epithelium; part of pelvic urethra of female
Child terms with annotated genes: epithelium of dorsal pelvic urethra of female (55); epithelium of ventral pelvic urethra of female (53); superficial cell layer of pelvic urethra of female (38); intermediate cell layer of pelvic urethra of female (58); basal cell layer of pelvic urethra of female (55)
